Transcription factor: ATF1 (activating transcription factor 1)
Species: Homo sapiens
Database: ChEA3 tissue library, osteoblast
Content: genes co-expressed with the factor in samples of this tissue

Co-expressed genes (300):
RPL26, RPL7, RP9P, CNIH4, TPT1, VCF2, RPL22, OARD1, RPS24, RPL17, NENF, RPL37, RPL11, SREK1IP1, PAIP2, EIF3E, SMIM19, RWDD1, BCAS2, SDHD, CETN3, RPL23, LSM5, RPS23, NUDCD2,
SYF2, NSA2, ZCCHC9, TATDN1, POLR2K, SF3B6, RBIS, RPS15A, SUMO1, RPS27, C10orf143, BBIP1, CCDC25, SMIM20, RPL36A, MNS1, SPATA31D4, CAMLG, RPL31, NFYB, RPS17, C22orf39, CIRSR, RPS12, NDUFC1,
CDC26, TMEM242, ZCRB1, CLNS1A, SEC11A, YBEY, IDNK, FDX1, CENPQ, ECEL1P1, ITGB3BP, EFCAB11, PCNP, MIX23, IFT25, C9orf152, ATP5PF, RPL34, CDKN3, RPS27A, SVBP, DNAJC19, CCDC34, MRPL13, TPRKB,
FBXO48, UQCRB, ANAPC16, SUB1, DPM1, MED30, HSPE1, MCMDC2, RPL30, NDUFS4, HMGB1P17, BPIFA2, FKBP3, RAB13, SNRPE, RP11-380D15.2, LSM3, SH2D6, ZNG1B, MRPS18C, ADAMTS7P4, GGT2P, RPL41, MOCS2, PECAM1,
RP3-499B10.3, DSCR4, ENY2, TIMM9, C12orf57, PPCS, CMB9-22P13.1, ATP5MJ, NDUFB3, RPS25, NDUFB5, KGD4, KLF17, DBIL5P, MAGOHB, PIN4, RPS20, RPS2, COX6C, UBE2B, SNHG32, ACSL6, NACA, ACYP1, COX11,
AC092933.4, CRIPT, MTIF3, RPL32, SLC2A4, OR5BD1P, COA8, PDCD5, C5orf63, CRADD, PTRHD1, ZNF3, RPL6, MND1, METAP2, SMIM10L1, ATP5MK, FOXA2, PFDN4, IFTAP, BTBD17, PAIP2B, SMIM8, TEX101, PCNPP2,
SVIP, BOLA3, SLIRP, KIAA1210, SUMO2, SLC25A21, ZFAND1, SEM1, CFAP68, PDCD2, MRPL33, FSD2, AGBL2, RPL21, ADPRM, GTF2H5, MRPS28, BCCIP, TMBIM7P, OTOP2, METTL5, CTRC, ZRSR2, NME7, NDUFAF8,
OLA1P2, ITGAE, SRP9, HMGN5, RIDA, HHATL, TZMP1, RPS19, SELENOK, LMOD3, AC093826.1, GNG10, NDUFB6, MORN2, PRAMEF33, AAMDC, CMC1, ATP5F1E, H2AC25, OR4F17, PPIL3, ATP5IF1, SNRPG, MRPS17, GKAP1,
MAGOH, COMMD6, GTF2A2, BLOC1S1, RPS27L, COA6, CWC27, FAM120AOS, CENPW, CACYBP, PCLAF, LRAT, EIF3H, RPL39, SOD1, SNRPF, KLK2, OIP5, DYNLT2B, CIAO2A, MS4A10, EIF3M, RP11-66N5.2, EXOSC3, UQCRH,
ITGB1BP1, SLCO1B1, USP17L6P, CEP20, TCEAL2, NDUFB4, PROP1, COX16, RBX1, RND1, GCNT1P5, CCDC148, BORCS7, THOC7, PET100, ITGA2B, ZNF157, NDUFC2, LLPH, BLOC1S2, MRPS33, APIP, CHCHD1, MRPS22, HNRNPH3,
VIL1, SLC22A6, MRPL42, SMIM26, TRPM6, DPY30, HES2, PFDN6, LCN8, POU2F3, GCHFR, DOCK8-AS1, WNT10A, OR7E156P, RPL37A, COX7C, RPL36AL, RP11-398J16.1, DEMA1, DUT, TATDN3, EEF1AKMT2, RAD51C, CH17-124M20.1, OR1I1,
RP11-390M11.1, ROMO1, NAP1L1, RP11-820K3.3, DSCAML1, SNRPD1, SV2C, PIGP, TMEM107, SAP18, TAAR4P, COX7B, CCDC13, C9orf85, GCSH, TMEM126B, PSMA3, SMDT1, CFAP36, MRPL57, LAGE3, OR4C3, NDUFA6, UQCC5, ZC3H8
